Organism: Homo sapiens
Source: Enrichr library GTEx Aging Signatures 2021
Set type: genes differentially expressed between older and younger samples
Resource: https://gtexportal.org/

Up-regulated or higher (250):
FMR1NB, CRP, ANGPTL3, CLEC4G, MUC15, LOC100129707, LINC00907, RN7SKP30, H2AC21, NEFL, RPL7P51, ANKRD20A1, RIMS1, FSTL5, E2F5-DT, CATSPERH, H3C13, RPL23AP57, KCNIP1-AS1, DDX18P1, LINC02101, TBX5, LINC01524, SFTPC, AMZ2P2,
CYP4F32P, LOC102724560, KCNH1, SYT4, LOC105379301, RN7SL301P, LINC00222, BTBD9-AS1, TBC1D3E, GABRA4, SFTPB, H2BC14, PABPC5-AS1, FRRS1L, HMGB1P30, ADCYAP1, SFTPA1, CYP4F60P, H2BC26, HCG22, OR4C6, OR11H13P, C11orf87, KRT8P50, SNORD14E,
SNORA70F, ARL14EPP1, GSTM1, TMC3, CFAP144, IGFBP1, LINC01139, ANKRD20A17P, KC6, VN1R104P, SNAP25, HOXB8, DEFA5, ABCG5, H2BC18, PXDNL, GOLGA6B, DAPK1-IT1, SLC6A15, GXYLT1P4, OR2L6P, IRX2, LINC01446, FMO2, RPSAP16,
MAGEC3, KRT8P45, RPS27AP12, LINC02826, LINC01748, NUPR2, LIPF, RPL5P13, LINC01068, RPL21P20, APOA4, FOXP1-AS1, LOC101927533, FAM9C, PM20D1, LOC442292, MIR99AHG, GABRA6, PTCHD4, SFTPA2, ASS1P13, FAM9B, ZIC2, CSMD1, EDDM3A,
H2BC7, PAX6, RPL7AP26, FABP7, SPMIP5, LINC01203, LINC01711, APCS, MAPK8IP1P1, LINC02266, LINC01374, NDUFAB1P1, AKAP14, PCDHA1, LOC105375814, GLP1R, HSPA12A-AS1, MT1JP, LOC101928371, AGRP, FAM95B1, NYAP2, LOC105373347, RN7SKP248, SUMO4,
PWRN1, FOXG1, LINC01565, ZIC4, EDA2R, FMO3, TMEM132C, GRB14, KCNH5, RPS14P1, SLED1, H2BC10, SCAND3P1, MED4-AS1, TTC3-AS1, RORB, FREM1, RPL13AP12, KCNJ16, LINC01905, LNCTAM34A, ENPP7P12, CGA, LCN12, HTRA4,
TAS2R43, H4C2, SLC6A11, SNORD13E, GPR158, LINC01266, PTCHD3, RPS2P47, HCN1, STMN4, SYT14, SALL4, ALPI, SLC25A2, H2AC18, OR2AK2, TBC1D3D, RPL21P8, CLEC4M, H2BC19P, CHMP1B2P, HUS1B, MYPN, ASB17, PSAT1P3,
RPS18P14, PLAC1, SLC24A2, H2BC16P, ASXL3, CARTPT, LINC00943, RGS1, LINC02148, LOC105370906, OR52N2, FRMD1, FLJ16779, CCDC172, LINC02090, LOC100130587, PURPL, ABCA9-AS1, ARL14, LINGO1-AS1, SNORD33, IRX5, DNAH5, CNTNAP4, LINC02608,
PPIAL4H, PGC, ST8SIA3, H3-5, LMO3, SMG1P4, CPN2, HS3ST4, LY6H, FIBCD1, SMR3B, PCDHA2, ARLNC1, PART1, OR52N3P, CSAG2, CSAG3, ADGRG4, DPP10, LINC01894, LINC01099, KAT7P1, PKD1P2, ZNF385B, LINC01620,
MTHFD2P1, CYP21A1P, RNF14P3, NIFKP3, MYLK-AS2, MROH5, MIR4500HG, PWWP3B, FMO7P, ADAM29, OR2A2, LINC01239, BTNL3, LOC100420803, MARVELD3, LINC01630, MEI4, ZIC1, LINC00648, NAP1L6P, GDAP1L1, RPL23AP67, RPSAP36, KCNQ1-AS1, IQUB

Down-regulated or lower (250):
A3GALT2, ABCB5, ABCC13, ACOD1, ACRV1, ACSM2A, ADIPOQ, AICDA, ALDH1A2, ALOX15, ANKRD34B, AZU1, BEST3, BHMT, C1QL1, CA15P1, CACNG8, CASC18, CCL11, CCL20, CD14, CD164L2, CD209, CD300C, CD300E,
CDH17, CEACAM6, CELA3A, CHRM2, CLEC10A, CLEC4C, CLEC5A, CLEC9A, CLPS, COL1A1, COL25A1, COL6A5, CTAGE12P, CTSG, CXCR2, CYP1A1, DEFA4, DEFA8P, DEPDC7, DGAT2L7P, DHRS2, DIPK1C, DLX3, DMRTA2, DPF1,
DPPA4, DRC7, DSC1, DYNLT5, ECEL1, EDAR, ELANE, ENHO, EPHA5-AS1, ERICH5, ERLN, ERLNC1, FAM106A, FAM110D, FAM216B, FATE1, FBN2, FCER1A, FFAR2, FGF8, FOCAD-AS1, FOXD3, FOXJ1, FPR2, FRMD7,
GADL1, GAL3ST3, GBP7, GDF3, GFRA3, GLIS1, GLOD5, GOLT1A, GP2, GPR15LG, GPR25, GPR31, GRID1, GRID2, GSX2, GTF2A1L, H4C3, HBZ, HRK, HTR7, IL13RA2, IL1RN, IL22RA2, IRX6, ISM2,
ITGB8-AS1, ITM2BP1, KCNG1, KCNH3, KCNH7, KCNK13, KCNS1, KIF14, KIF23-AS1, KIF25-AS1, KIR3DL3, KLK10, KLRF2, KNDC1, KRT23, KRT73-AS1, KRT79, KRT81, KRT84, KRT86, LCN8, LINC00114, LINC00592, LINC00885, LINC00908,
LINC01291, LINC01890, LINC02000, LINC02015, LINC02182, LINC02188, LINC02470, LINC02574, LINC02922, LOC100130111, LOC100130550, LOC100419170, LOC100419503, LOC100996318, LOC101927188, LOC105372412, LOC105373780, LOC105377267, LOC112267871, LOC149844, LOC284798, LOC389199, LOC644090, LOC645485, LRRC26,
LRRN3, LY6G6C, LYPD2, LYZ, MAB21L3, MESP2, MIR3681HG, MIR378D2HG, MPO, MROH2A, MS4A3, MTCO3P11, MTND4P14, MYADML2, MYCL, NDP, NECTIN1-DT, NEFH, NFE4, NOG, NPAS4, NPFFR1, NR5A2, NTN3, OLIG1,
OR2W6P, PANX2, PAPOLB, PI3, PLEKHG4B, PLPPR3, PNLIPRP1, PNLIPRP2, POU4F1, PPP4R1-AS1, PRG2, PRRX2, PRSS35, PRTN3, PYCARD-AS1, RBPJL, REG1A, REG4, RFPL3, RN7SL336P, RN7SL600P, RNASE2, RNASE3, RNF182, RPL15P11,
RPL18AP4, RPL31P10, RPL7AP64, RPS23P10, RPSAP20, RTP3, RXFP4, SAMD7, SCNN1G, SEMG1, SEPTIN7P8, SERPINB10, SERPINB2, SEZ6L, SFRP5, SH3PXD2A-AS1, SIGLEC14, SLC12A1, SLC28A1, SLC46A2, SLC7A3, SMIM43, SOFU1, SPRR2E, SSTR4,
ST13P19, ST6GALNAC5, STEAP4, SV2B, SYCN, TARM1, TAS2R60, THRSP, TIFAB, TLR8, TMEM229A, TMEM89, TPRG1-AS1, TRPC5OS, UCN2, ULBP3, UNC5D, USP32P2, WASF5P, XCR1, YWHAEP7, ZFP57, ZNF492, ZNF683, ZNF705A

Gene set: GTEx Spleen 20-29 vs 60-69
